Gene group: Class ii alpha-mannosidases (GH38)
Species: Drosophila melanogaster
Database: FlyBase gene groups
Identifier: FBgg0000833
Parent terms: subgroup of Alpha-mannosidases (A-MAN)
Child terms with annotated genes: Lysosomal class ii alpha-mannosidases (LMAN) (6); Golgi class ii alpha-mannosidases (GMANII) (2)

Lysosomal class ii alpha-mannosidases (LMAN) (6):
LManIV, LManIII, LManV, LManII, LManVI, LManI

Golgi class ii alpha-mannosidases (GMANII) (2):
- alpha-Man-IIa (alpha-Mannosidase class II a)
- alpha-Man-IIb (alpha-Mannosidase class II b)
